Organism: Homo sapiens
Source: Alliance of Genome Resources disease annotations
Evidence codes: IAGP association of genotype and phenotype

Associated genes (1):
- ACER3 (alkaline ceramidase 3): implicated, IAGP

Disease: early childhood-onset progressive leukodystrophy
A leukodystrophy characterized by infantile onset of stagnation and regression of motor and language development progressing to complete lack of communication and purposeful movement that has material basis in homozygous mutation in the ACER3 gene on chromosome 11q13.
Identifier: DOID:0070744
Synonyms: ACER3-related condition; alkaline ceramidase 3 deficiency; early childhood-onset progressive leukodystrophy; PLDECO
Parent terms: is a autosomal recessive disease; is a leukodystrophy
